Organism: Homo sapiens
Source: miEAA, miRBase Cluster precursor

microRNAs (2):
hsa-mir-548d-1, hsa-mir-548aa-1

microRNA set: chr8 123348034 123348130
